Relations of Homo sapiens ZMPSTE24 in MSigDB transcription factor motif sets, through Pathway Commons

ZMPSTE24 has its expression controlled by IRF1; STAT1.